Phenotype: abnormal synaptic plasticity
Species: Mus musculus
Database: Mouse Genome Informatics, Mammalian Phenotype annotations of single-gene genotypes
Description: anomaly in the ability of a synapse to change its strength as a result of successive activations
Identifier: MP:0004859
Parent terms: is a abnormal synaptic physiology
Child terms with annotated genes: impaired synaptic plasticity (49)

Genes whose perturbation gives this phenotype (26):
- Akap5 (A kinase anchor protein 5): Akap5<tm1Mdaq>/Akap5<tm1Mdaq> PMID:23100425; Akap5<tm2Mdaq>/Akap5<tm2Mdaq> PMID:24835999
- Alg13 (asparagine-linked glycosylation 13): Alg13<em1Bayu>/Y PMID:30872163
- Arhgef9 (CDC42 guanine nucleotide exchange factor 9): Arhgef9<tm1.1Betz>/Y PMID:17690689
- Bdnf (brain derived neurotrophic factor): Bdnf<tm1Bail>/Bdnf<tm1Bail> PMID:19293383
- Btbd9 (BTB domain containing 9): Btbd9<Gt(RRE078)Byg>/Btbd9<Gt(RRE078)Byg> PMID:22536397; Btbd9<tm1d(EUCOMM)Wtsi>/Btbd9<tm1d(EUCOMM)Wtsi> PMID:31715135
- C3 (complement component 3): C3<tm1Crr>/C3<tm1Crr> PMID:26400934
- Camk2a (calcium/calmodulin-dependent protein kinase II alpha): Camk2a<tm3Sva>/Camk2a<tm3Sva> PMID:17660813
- Camk2b (calcium/calmodulin-dependent protein kinase II, beta): Camk2b<tm1Yelg>/Camk2b<tm1Yelg> PMID:19503086
- Chrdl1 (chordin-like 1): Chrdl1<em1Nja>/Y PMID:30344043
- Cnr1 (cannabinoid receptor 1): Cnr1<tm1.1Kpm>/Cnr1<tm1.1Kpm> PMID:24719095
- Dlg4 (discs large MAGUK scaffold protein 4): Dlg4<tm1.1Tdoi>/Dlg4<tm1.1Tdoi> PMID:23268962
- Drd1 (dopamine receptor D1): Drd1<tm1Tono>/Drd1<tm1Tono> PMID:19074012
- Esr2 (estrogen receptor 2 (beta)): Esr2<tm1Mma>/Esr2<tm1Mma> PMID:11593044
- Foxp2 (forkhead box P2): Foxp2<tm2.1Woen>/Foxp2<tm2.1Woen> PMID:19490899
- Gabbr2 (gamma-aminobutyric acid type B receptor subunit 2): Gabbr2<tm1.1Stmo>/Gabbr2<tm1.1Stmo> PMID:24431439
- Lrfn2 (leucine rich repeat and fibronectin type III domain containing 2): Lrfn2<tm1.1Jaru>/Lrfn2<tm1.1Jaru> PMID:28604739
- Nrp2 (neuropilin 2): Nrp2<tm1.2Mom>/Nrp2<+> PMID:18657176
- Pcp4 (Purkinje cell protein 4): Pcp4<tm1.1Jim>/Pcp4<tm1.1Jim> PMID:21576365
- Prrt2 (proline-rich transmembrane protein 2): Prrt2<tm1a(KOMP)Wtsi>/Prrt2<tm1a(KOMP)Wtsi> PMID:28007585
- Rgs14 (regulator of G-protein signaling 14): Rgs14<tm1Lex>/Rgs14<tm1Lex> PMID:20837545
- Rimbp2 (RIMS binding protein 2): Rimbp2<tm1.2Geno>/Rimbp2<tm1.2Geno> PMID:27671655
- Shisa9 (shisa family member 9): Shisa9<tm1Mony>/Shisa9<tm1Mony> PMID:20185686
- Slc8a2 (solute carrier family 8 (sodium/calcium exchanger), member 2): Slc8a2<tm1(cre)Hssh>/Slc8a2<tm1(cre)Hssh> PMID:12818181
- Slitrk4 (SLIT and NTRK-like family, member 4): Slitrk4<tm1.1Jaru>/Y PMID:38736483
- Snap91 (synaptosomal-associated protein 91): Snap91<tm1.1Tmar>/Snap91<tm1.1Tmar> PMID:26412491
- Uchl1 (ubiquitin carboxy-terminal hydrolase L1): Uchl1<tm1Dgen>/Uchl1<tm1Dgen> PMID:20080621

Further genes annotated to more specific terms (48):
Fmr1, Ntrk2, Stx1a, Ftsj1, Rbfox3, Cpne6, Plat, Cdh2, Tnc, Ehmt1, Nlgn3, Mtnr1b, Clcn3, Adgrb1, Zdhhc7, Adcy1, Grn, Trmt10a, Kif3b, Rims1, Srcin1, Ksr1, Gria1, Usp14, Mbnl2,
Map6, Nr2f1, Ythdf1, Caln1, Nsmf, Pip5k1c, Dpysl4, Kif17, Jade2, Pick1, Syngap1, Grin2b, Shank3, Vldlr, Elfn1, Clip2, Add2, Syngr1, Nrgn, Dbn1, Rasgrf1, Gria2, Thrb
